GO term: negative regulation of MDA-5 signaling pathway
Species: Homo sapiens
Database: Gene Ontology annotations
Description: Any process that stops, prevents, or reduces the frequency, rate or extent of the series of the MDA-5 signaling pathway.
Identifier: GO:0039534
Synonyms: negative regulation of IFIH1 signaling pathway; negative regulation of MDA-5 signalling pathway; negative regulation of MDA5 signaling pathway; negative regulation of melanoma differentiation-associated gene 5 signaling pathway
Parent terms: is a negative regulation of cytoplasmic pattern recognition receptor signaling pathway; is a regulation of MDA-5 signaling pathway
Regulates: negatively regulates MDA-5 signaling pathway
Aspect: biological process
Evidence codes: IDA direct assay; IMP mutant phenotype

Genes annotated directly (4):
- C1QBP (complement C1q binding protein): involved in, IDA PMID:19164550
- DHX58 (DExH-box helicase 58): involved in, IMP PMID:21187438
- RIOK3 (RIO kinase 3): involved in, IMP PMID:25865883
- TKFC (triokinase and FMN cyclase): involved in, IDA PMID:17600090
